Organism: Canis lupus familiaris
Source: Gene Ontology annotations
Aspect: biological process
Evidence codes: IEA electronic annotation

Genes annotated directly (1):
- PROX1 (prospero homeobox 1): involved in, IEA

GO term: dentate gyrus development
The process whose specific outcome is the progression of the dentate gyrus over time, from its formation to the mature structure. The dentate gyrus is one of two interlocking gyri of the hippocampus. It contains granule cells, which project to the pyramidal cells and interneurons of the CA3 region of the ammon gyrus.
Identifier: GO:0021542
Parent terms: is a animal gross anatomical part developmental process; part of hippocampus development
